# MYCL (MYCL proto-oncogene, bHLH transcription factor)

Organism: Homo sapiens
Source: ChEA3 tissue library, upper GI
Content: genes co-expressed with the factor in samples of this tissue

Co-expressed genes (300):
CDC20B, ALOX5, TM4SF19-DYNLT2B, RBMX2P1, RP11-106E7.1, MIX23P3, SHISA8, HDAC1P1, AC067945.3, RPS4XP20, RP11-213G2.1, SETP4, RP11-1042B17.1, C7orf57, OR7E14P, CEACAM6, GMNC, STRBP, KCNK1, AC073135.8, CICP6, ATP5MC1P6, NPAS1, ALCAM, CARHSP1,
TSPAN6, WFDC2, RP11-146B14.1, LRATD1, UCHL3, WNT10B, PITPNA, RPS10P28, RP11-588L15.1, RASGRP1, RPSAP12, VCF2, RAB11FIP1, FUT3, RP3-405J10.5, LYN, RP11-44F21.4, PCMTD1P2, TCHH, MPP7, SYNGR2, RP11-365D9.1, TACSTD2, RHOV, DUX4L50,
CHST9, ATP5PDP4, CAPN12, ABRACL, NT5C1B, AL928654.7, KCTD9P4, PAEP, ARAP2, PKMYT1, FBXL13, RPS7P8, CLINT1, RP13-235E23.1, MYB, UPK3BL1, FSTL4, PAX9, SLC4A11, SORL1, NXF3, AC069542.1, SCGB1A1, RP11-327P2.7, ZC3H10,
FAM86EP, CCNO, RP11-18B3.2, MC1R, RP11-10D7.5, NHERF1, RP11-392P7.1, KRT42P, BIK, RCAN3, SLC6A8, OR7E59P, NPNT, SINHCAFP2, RP11-341N2.5, ELF3, FTCDNL1, ETFDH, CHN2, NSFL1C, ZFP28, KRTAP5-11, TMEM102, FANCF, F11,
FAM3D, MAPDA, PTMA, RP11-550C4.4, SH3RF2, DCST1, NAT1, CDS1, NTAN1P2, ZNF701, RPS3P7, RP11-543B16.1, IRAG2, JMJD8, TMEM265, TRIM7, C6orf47, SUSD4, RP11-377D9.1, KRT19, DHRS12, UPK2, LMO7, CRACR2B, RBM25,
ZNF605, CTTNBP2NL, IQUB, RP11-355K23B.1, CELSR1, C19orf33, NAP1L4P1, C8orf74, RPL35P1, ZSWIM3, TMT1B, ZNF18, HAUS5, NDUFB5P1, DUS2, STK38, DOCK3, RPEL1, TEKT4P2, PRR5L, SHISA6, CCDC60, SALL3, DDN, SAA2,
SRD5A3, PLXNC1, PAOX, TFF3, URAHP, RBMX2, MYADM, ANKRD22, THTPA, RP11-678L1.1, RP11-52B19.10, ACTR3C, ZNF717, TJP3, RASAL2, TXNL4A, WNT11, OR7E37P, AC005262.4, IDNK, FDPSP3, MAL2, FOXN4, ANKRD20A1, PHB1,
SLC2A1, DSP, MTRF1L, FBXO40, SUMO4, ALG10, RIMKLA, CLDN10, ACAD9, ACYP2, RAX2, SIDT1, CAPSL, RP11-77K12.7, RIPK4, ADAD2, SYTL4, PTGES3, DYRK3, FAM219B, PRR13P5, S100A10, PRKCH, C3orf86P, GTF2IRD1P1,
OPLAH, RPS21P4, PLA2G4A, PPP1R2, ZNF502, NMU, MATN1, RP11-252O18.3, UGT2B7, OTP, FAM86C1P, RP11-574E24.3, CRISP1, CSNK1A1, CD58, RPS17P14, PEX3, INTS12, BHLHE40, HNRNPCL1, FAM151A, ZNF550, GCLM, CD99P1, PLCH2,
PYCARD, RPL23AP64, BMS1P2, TMEM254, RP11-407N8.4, AC016909.2, SPATS1, AC000081.2, AC098826.5, SLC7A13, DNAAF4, MAPK6P2, LRTM2, HHLA2, NLRP14, CCPG1, REEP4, MRLN, PIERCE1, ZSCAN16, FOXJ1, AC005722.4, PKNOX1, CAPNS2, ALDH3B2,
CTD-2349B8.1, ANKRD34C, RP11-35D5.4, CDH26, BRD7P2, RP11-128B16.5, TAT, RPP38, S100A6, SEL1L2, UPK1A, ANKRD30BP1, BANK1, RAB40A, FDPS, RP5-1065J22.2, FCF1P6, BRI3BP, SCAMP1, MALL, RPL13P6, ZRANB1, C22orf15, FAM3B, ISG20,
FAM91A1, RP11-561B11.2, ELF5, C1orf159, NDP, ADIPOQ, LPCAT4, RPL21P8, CCDC150P1, BX004987.1, IGF2, ZNF593, CHST4, GFOD3P, AC006116.20, RP11-330M2.4, RP11-562I5.1, WDR12, C3orf80, GOT1L1, UPK1B, ABHD16A, STUB1, RP3-370M22.8, TBX1
